Roundabout signaling pathway
Danio rerio, Gene Ontology annotations

The series of molecular signals initiated by a SLIT protein binding to a Roundabout (ROBO) family receptor on the surface of a target cell, and ending with the regulation of a downstream cellular process, e.g. transcription.

Identifier: GO:0035385
Synonyms: ROBO signaling pathway; ROBO/SLIT signaling pathway; Roundabout signalling pathway
Parent terms: is a cell surface receptor signaling pathway
Aspect: biological process
Evidence codes: IEA electronic annotation

Genes annotated directly (2):
- robo3 (roundabout, axon guidance receptor, homolog 3 (Drosophila)): involved in, IEA
- robo1 (roundabout, axon guidance receptor, homolog 1 (Drosophila)): involved in, IEA
